microRNA set: antiviral innate immune response (GO:0140374)
Species: Homo sapiens
Database: miEAA, GO Annotations indirect mature

microRNAs (558):
hsa-let-7a-3p, hsa-let-7a-5p, hsa-let-7b-5p, hsa-let-7e-5p, hsa-let-7f-2-3p, hsa-miR-1-3p, hsa-miR-101-3p, hsa-miR-101-5p, hsa-miR-106a-5p, hsa-miR-106b-3p, hsa-miR-106b-5p, hsa-miR-107, hsa-miR-10a-5p, hsa-miR-10b-5p, hsa-miR-1178-5p, hsa-miR-1182, hsa-miR-1183, hsa-miR-1185-1-3p, hsa-miR-1185-2-3p, hsa-miR-1226-3p, hsa-miR-1231, hsa-miR-1237-3p, hsa-miR-124-3p, hsa-miR-1248, hsa-miR-1249-5p,
hsa-miR-1250-3p, hsa-miR-1251-3p, hsa-miR-1252-3p, hsa-miR-125b-5p, hsa-miR-126-5p, hsa-miR-1266-5p, hsa-miR-1273c, hsa-miR-1273h-5p, hsa-miR-1275, hsa-miR-1276, hsa-miR-128-3p, hsa-miR-1285-3p, hsa-miR-129-5p, hsa-miR-1292-3p, hsa-miR-1293, hsa-miR-1296-3p, hsa-miR-1303, hsa-miR-1304-3p, hsa-miR-1307-3p, hsa-miR-130a-3p, hsa-miR-130b-3p, hsa-miR-1321, hsa-miR-1324, hsa-miR-140-3p, hsa-miR-141-3p,
hsa-miR-141-5p, hsa-miR-143-3p, hsa-miR-144-3p, hsa-miR-1468-3p, hsa-miR-146a-5p, hsa-miR-148b-3p, hsa-miR-149-3p, hsa-miR-149-5p, hsa-miR-153-3p, hsa-miR-155-5p, hsa-miR-15a-5p, hsa-miR-15b-3p, hsa-miR-15b-5p, hsa-miR-16-5p, hsa-miR-17-5p, hsa-miR-181b-2-3p, hsa-miR-181b-3p, hsa-miR-1827, hsa-miR-186-5p, hsa-miR-187-3p, hsa-miR-1910-3p, hsa-miR-192-5p, hsa-miR-193a-3p, hsa-miR-193a-5p, hsa-miR-193b-3p,
hsa-miR-193b-5p, hsa-miR-194-5p, hsa-miR-196a-3p, hsa-miR-197-3p, hsa-miR-1976, hsa-miR-198, hsa-miR-19a-3p, hsa-miR-19b-3p, hsa-miR-200a-3p, hsa-miR-200b-3p, hsa-miR-200c-3p, hsa-miR-200c-5p, hsa-miR-202-5p, hsa-miR-203a-3p, hsa-miR-204-5p, hsa-miR-2054, hsa-miR-20a-5p, hsa-miR-20b-5p, hsa-miR-21-5p, hsa-miR-211-5p, hsa-miR-215-5p, hsa-miR-216a-3p, hsa-miR-218-2-3p, hsa-miR-218-5p, hsa-miR-219a-1-3p,
hsa-miR-219a-2-3p, hsa-miR-219b-3p, hsa-miR-221-3p, hsa-miR-221-5p, hsa-miR-224-3p, hsa-miR-2276-5p, hsa-miR-2355-5p, hsa-miR-24-3p, hsa-miR-2467-3p, hsa-miR-2467-5p, hsa-miR-25-3p, hsa-miR-26a-5p, hsa-miR-26b-5p, hsa-miR-27a-3p, hsa-miR-27b-3p, hsa-miR-298, hsa-miR-299-5p, hsa-miR-29b-3p, hsa-miR-301a-3p, hsa-miR-301b-3p, hsa-miR-302a-5p, hsa-miR-3065-3p, hsa-miR-3065-5p, hsa-miR-30a-3p, hsa-miR-30a-5p,
hsa-miR-30b-3p, hsa-miR-30b-5p, hsa-miR-30c-1-3p, hsa-miR-30c-2-3p, hsa-miR-30c-5p, hsa-miR-30d-3p, hsa-miR-30d-5p, hsa-miR-30e-3p, hsa-miR-30e-5p, hsa-miR-3117-5p, hsa-miR-3120-5p, hsa-miR-3121-3p, hsa-miR-3122, hsa-miR-3124-3p, hsa-miR-3125, hsa-miR-3126-5p, hsa-miR-3127-3p, hsa-miR-3128, hsa-miR-3133, hsa-miR-3135b, hsa-miR-3153, hsa-miR-3160-3p, hsa-miR-3165, hsa-miR-3170, hsa-miR-3174,
hsa-miR-3187-3p, hsa-miR-3187-5p, hsa-miR-3190-5p, hsa-miR-3192-5p, hsa-miR-32-5p, hsa-miR-3200-5p, hsa-miR-3202, hsa-miR-324-5p, hsa-miR-335-3p, hsa-miR-335-5p, hsa-miR-339-5p, hsa-miR-345-3p, hsa-miR-34a-5p, hsa-miR-34b-3p, hsa-miR-3606-3p, hsa-miR-3609, hsa-miR-361-3p, hsa-miR-3612, hsa-miR-3613-3p, hsa-miR-3614-5p, hsa-miR-3620-3p, hsa-miR-3622a-3p, hsa-miR-3622b-3p, hsa-miR-363-5p, hsa-miR-3646,
hsa-miR-3652, hsa-miR-3658, hsa-miR-3664-3p, hsa-miR-3664-5p, hsa-miR-3666, hsa-miR-3667-3p, hsa-miR-3671, hsa-miR-3672, hsa-miR-3674, hsa-miR-3679-3p, hsa-miR-3681-3p, hsa-miR-3683, hsa-miR-3685, hsa-miR-3689a-3p, hsa-miR-3689b-3p, hsa-miR-3689c, hsa-miR-371a-5p, hsa-miR-371b-5p, hsa-miR-372-5p, hsa-miR-373-5p, hsa-miR-374c-5p, hsa-miR-375-3p, hsa-miR-377-3p, hsa-miR-377-5p, hsa-miR-378a-3p,
hsa-miR-378j, hsa-miR-380-3p, hsa-miR-382-3p, hsa-miR-383-3p, hsa-miR-384, hsa-miR-3913-5p, hsa-miR-3916, hsa-miR-3919, hsa-miR-3926, hsa-miR-3929, hsa-miR-409-5p, hsa-miR-412-3p, hsa-miR-421, hsa-miR-424-5p, hsa-miR-4251, hsa-miR-4256, hsa-miR-4257, hsa-miR-4260, hsa-miR-4267, hsa-miR-4270, hsa-miR-4275, hsa-miR-4279, hsa-miR-4282, hsa-miR-4284, hsa-miR-4288,
hsa-miR-429, hsa-miR-4295, hsa-miR-431-5p, hsa-miR-4311, hsa-miR-432-3p, hsa-miR-432-5p, hsa-miR-4323, hsa-miR-4420, hsa-miR-4421, hsa-miR-4422, hsa-miR-4423-5p, hsa-miR-4430, hsa-miR-4433a-3p, hsa-miR-4433b-3p, hsa-miR-4435, hsa-miR-4441, hsa-miR-4453, hsa-miR-4470, hsa-miR-4474-3p, hsa-miR-4476, hsa-miR-4478, hsa-miR-4481, hsa-miR-4483, hsa-miR-4487, hsa-miR-4493,
hsa-miR-4496, hsa-miR-4505, hsa-miR-450a-1-3p, hsa-miR-450a-2-3p, hsa-miR-450a-5p, hsa-miR-4510, hsa-miR-4518, hsa-miR-452-5p, hsa-miR-4522, hsa-miR-4525, hsa-miR-4533, hsa-miR-4537, hsa-miR-4538, hsa-miR-454-3p, hsa-miR-455-3p, hsa-miR-4635, hsa-miR-4640-5p, hsa-miR-4649-3p, hsa-miR-4652-3p, hsa-miR-4659a-3p, hsa-miR-4659b-3p, hsa-miR-4662a-5p, hsa-miR-4665-5p, hsa-miR-4668-5p, hsa-miR-4676-5p,
hsa-miR-4680-3p, hsa-miR-4684-5p, hsa-miR-4695-5p, hsa-miR-4696, hsa-miR-4698, hsa-miR-4699-3p, hsa-miR-4703-3p, hsa-miR-4714-3p, hsa-miR-4719, hsa-miR-4722-3p, hsa-miR-4722-5p, hsa-miR-4723-5p, hsa-miR-4724-5p, hsa-miR-4725-5p, hsa-miR-4726-5p, hsa-miR-4728-5p, hsa-miR-4738-3p, hsa-miR-4739, hsa-miR-4743-3p, hsa-miR-4745-5p, hsa-miR-4750-3p, hsa-miR-4755-3p, hsa-miR-4756-3p, hsa-miR-4756-5p, hsa-miR-4762-5p,
hsa-miR-4766-5p, hsa-miR-4768-3p, hsa-miR-4769-3p, hsa-miR-4772-3p, hsa-miR-4782-5p, hsa-miR-4786-5p, hsa-miR-4790-5p, hsa-miR-4793-5p, hsa-miR-4795-3p, hsa-miR-4797-5p, hsa-miR-483-5p, hsa-miR-484, hsa-miR-485-5p, hsa-miR-495-5p, hsa-miR-498-5p, hsa-miR-5009-3p, hsa-miR-5010-5p, hsa-miR-507, hsa-miR-508-5p, hsa-miR-5089-5p, hsa-miR-5093, hsa-miR-510-5p, hsa-miR-512-5p, hsa-miR-513a-3p, hsa-miR-513c-3p,
hsa-miR-5186, hsa-miR-5189-5p, hsa-miR-518c-5p, hsa-miR-5196-3p, hsa-miR-519a-3p, hsa-miR-519b-3p, hsa-miR-519c-3p, hsa-miR-519d-3p, hsa-miR-520d-5p, hsa-miR-520g-3p, hsa-miR-520h, hsa-miR-521, hsa-miR-522-3p, hsa-miR-524-5p, hsa-miR-526b-3p, hsa-miR-526b-5p, hsa-miR-539-5p, hsa-miR-544b, hsa-miR-545-5p, hsa-miR-548a-5p, hsa-miR-548ab, hsa-miR-548ac, hsa-miR-548ad-5p, hsa-miR-548ae-3p, hsa-miR-548ae-5p,
hsa-miR-548ah-3p, hsa-miR-548ah-5p, hsa-miR-548aj-3p, hsa-miR-548aj-5p, hsa-miR-548ak, hsa-miR-548am-3p, hsa-miR-548am-5p, hsa-miR-548ap-5p, hsa-miR-548aq-3p, hsa-miR-548aq-5p, hsa-miR-548ar-5p, hsa-miR-548as-3p, hsa-miR-548as-5p, hsa-miR-548au-5p, hsa-miR-548aw, hsa-miR-548ay-5p, hsa-miR-548b-5p, hsa-miR-548bb-3p, hsa-miR-548bb-5p, hsa-miR-548c-3p, hsa-miR-548c-5p, hsa-miR-548d-3p, hsa-miR-548d-5p, hsa-miR-548f-5p, hsa-miR-548g-5p,
hsa-miR-548h-3p, hsa-miR-548h-5p, hsa-miR-548i, hsa-miR-548j-3p, hsa-miR-548j-5p, hsa-miR-548m, hsa-miR-548n, hsa-miR-548o-5p, hsa-miR-548s, hsa-miR-548w, hsa-miR-548x-3p, hsa-miR-548x-5p, hsa-miR-548y, hsa-miR-548z, hsa-miR-550a-3p, hsa-miR-555, hsa-miR-557, hsa-miR-5572, hsa-miR-558, hsa-miR-5584-5p, hsa-miR-5586-3p, hsa-miR-5586-5p, hsa-miR-559, hsa-miR-5690, hsa-miR-5693,
hsa-miR-5698, hsa-miR-5699-3p, hsa-miR-5700, hsa-miR-5706, hsa-miR-574-5p, hsa-miR-575, hsa-miR-578, hsa-miR-5787, hsa-miR-583, hsa-miR-584-5p, hsa-miR-588, hsa-miR-593-3p, hsa-miR-593-5p, hsa-miR-595, hsa-miR-6077, hsa-miR-6079, hsa-miR-6085, hsa-miR-6086, hsa-miR-6089, hsa-miR-612, hsa-miR-6127, hsa-miR-6129, hsa-miR-6130, hsa-miR-6133, hsa-miR-616-5p,
hsa-miR-619-3p, hsa-miR-619-5p, hsa-miR-622, hsa-miR-625-5p, hsa-miR-626, hsa-miR-629-5p, hsa-miR-632, hsa-miR-649, hsa-miR-6499-3p, hsa-miR-650, hsa-miR-6500-3p, hsa-miR-6501-5p, hsa-miR-6506-5p, hsa-miR-6508-3p, hsa-miR-6510-3p, hsa-miR-6511a-5p, hsa-miR-6513-5p, hsa-miR-6516-3p, hsa-miR-6516-5p, hsa-miR-655-3p, hsa-miR-661, hsa-miR-665, hsa-miR-6715a-3p, hsa-miR-6727-3p, hsa-miR-6732-3p,
hsa-miR-6733-5p, hsa-miR-6734-3p, hsa-miR-6739-5p, hsa-miR-6741-3p, hsa-miR-6742-5p, hsa-miR-6745, hsa-miR-6747-3p, hsa-miR-6748-5p, hsa-miR-6750-5p, hsa-miR-6751-5p, hsa-miR-6754-3p, hsa-miR-6754-5p, hsa-miR-6756-3p, hsa-miR-6756-5p, hsa-miR-6758-5p, hsa-miR-6759-3p, hsa-miR-6760-3p, hsa-miR-6765-3p, hsa-miR-6766-5p, hsa-miR-6768-5p, hsa-miR-6769a-5p, hsa-miR-6769b-5p, hsa-miR-6778-3p, hsa-miR-6779-5p, hsa-miR-6780a-5p,
hsa-miR-6783-5p, hsa-miR-6785-5p, hsa-miR-6787-3p, hsa-miR-6788-5p, hsa-miR-6792-5p, hsa-miR-6793-3p, hsa-miR-6797-5p, hsa-miR-6799-5p, hsa-miR-6802-3p, hsa-miR-6803-5p, hsa-miR-6808-5p, hsa-miR-6813-5p, hsa-miR-6818-3p, hsa-miR-6822-5p, hsa-miR-6825-5p, hsa-miR-6832-3p, hsa-miR-6832-5p, hsa-miR-6834-5p, hsa-miR-6835-3p, hsa-miR-6837-3p, hsa-miR-6839-5p, hsa-miR-6840-3p, hsa-miR-6842-3p, hsa-miR-6846-3p, hsa-miR-6849-3p,
hsa-miR-6855-5p, hsa-miR-6856-3p, hsa-miR-6856-5p, hsa-miR-6858-3p, hsa-miR-6859-3p, hsa-miR-6859-5p, hsa-miR-6860, hsa-miR-6861-5p, hsa-miR-6864-3p, hsa-miR-6865-3p, hsa-miR-6867-5p, hsa-miR-6868-3p, hsa-miR-6870-5p, hsa-miR-6875-3p, hsa-miR-6875-5p, hsa-miR-6876-3p, hsa-miR-6876-5p, hsa-miR-6880-5p, hsa-miR-6883-5p, hsa-miR-6884-5p, hsa-miR-6888-3p, hsa-miR-6890-3p, hsa-miR-6893-5p, hsa-miR-6895-3p, hsa-miR-7-5p,
hsa-miR-7106-5p, hsa-miR-7109-5p, hsa-miR-7111-5p, hsa-miR-7158-5p, hsa-miR-7160-5p, hsa-miR-7162-3p, hsa-miR-744-3p, hsa-miR-758-5p, hsa-miR-759, hsa-miR-765, hsa-miR-766-3p, hsa-miR-766-5p, hsa-miR-767-5p, hsa-miR-769-5p, hsa-miR-7845-5p, hsa-miR-7851-3p, hsa-miR-7856-5p, hsa-miR-7977, hsa-miR-8063, hsa-miR-8065, hsa-miR-8073, hsa-miR-873-3p, hsa-miR-877-5p, hsa-miR-887-5p, hsa-miR-891a-3p,
hsa-miR-892b, hsa-miR-921, hsa-miR-92a-3p, hsa-miR-92b-3p, hsa-miR-93-5p, hsa-miR-939-3p, hsa-miR-940, hsa-miR-942-3p
